Organism: Homo sapiens
Source: Rat Genome Database disease ontology annotations
Evidence codes: EXP inferred from experiment; IAGP association of genotype and phenotype

Genes annotated directly (1):
- COX4I2 (cytochrome c oxidase subunit 4I2): EXP from CTD; IAGP from OMIM; IAGP PMID:19268275; 2 more

Disease: Exocrine Pancreatic Insufficiency, Dyserythropoietic Anemia, and Calvarial Hyperostosis
Identifier: DOID:9005288
Synonyms: COX4I2-RELATED CONDITION; Pancreatic insufficiency-anemia-hyperostosis syndrome
Parent terms: is a exocrine pancreatic insufficiency; is a congenital dyserythropoietic anemia; is a Calvarial Hyperostosis
